RNA-binding protein and cell line: CPSF6 K562
Species: Homo sapiens
Database: ENCODE eCLIP, as collected in the RBP Gene Set Collection v1.0
Content: genes whose RNA carries reproducible eCLIP peaks of the protein in the named cell line

Bound RNAs (488):
PCF11, PPP2R2A, CFAP298, MICALL2, SNHG32, EHMT2, PTMS, SSRP1, DVL3, RABGGTB, NAP1L4, TP53BP1, SBNO1, ATP5ME, MED13L, SLC38A2, CWC15, SFT2D1, LRRC40, TAF7, HEXIM1, GRAP2, TPM3, RPL17, C1orf52,
ST7L, CCNF, HSF4, BRWD1, SEPTIN2, RHOBTB3, ZNF316, SAFB2, ZNF326, BROX, PRRC2B, ZFPL1, SMAD5, NSD2, SMARCC1, OR51B5, OGA, SMC4, HSP90AB1, ZNF23, ID2, MYC, HBG2, TXNIP, CENPF,
RBM25, BRCA1, PNISR, UBE2Q2, RBM28, USP8, LEPR, PIAS2, RAD21, LDB1, USP12, PHF14, PPARGC1B, TFRC, SLC30A6, CAMTA1, CDC14A, DNAJA1, HSP90AA1, CPSF6, PMPCB, EPM2AIP1, EVL, CALM2, LINC01029,
CHD3, SPTLC2, SNHG3, ABCE1, TARDBP, STAG2, SET, PICALM, PPIG, SF3A3, HMGB2, ZNF217, SAMD1, TRIM44, TBCA, ASPM, ANP32B, ASXL1, SUPT16H, NCOR1, BRD8, VAPA, CHD2, KHSRP, BRD3,
LYAR, BRAF, SCAF4, INIP, DNAJC2, ARGLU1, OIP5-AS1, TNRC6A, FBXO5, C5orf24, ERV3-1, RCCD1, LAS1L, KHDC4, HYCC2, TVP23C-CDRT4, HSPA1B, FASTKD5, PHF23, SLC5A3, MBD5, DIDO1, SLTM, CELF1, TGOLN2,
MRPS5, EEF1E1-BLOC1S5, PSMA4, KDM5A, MIR92A1, MAGEF1, ACSL3, IWS1, PLD1, SETD5, GOLM2, HSP90B1, ELOVL6, PRP4K, PNN, GPCPD1, GMNN, KMT2E-AS1, HMBOX1, TTLL11, CCDC136, PAIP2, ZMYM4, LUC7L3, LINC01355,
PDCD10, SUGP2, ANP32A, LEPROT, TTF2, PUM1, ID1, TAF9, JUN, TRIM33, ATRX, SSR1, ZRANB2, ADK, SETD2, DCAF13, PPP4R3B, WRN, PSMA3, DLC1, ASB1, BAZ1A, MIRLET7A1HG, METAP2, GTPBP4,
PAXBP1, CCDC82, DKC1, ERO1A, OFD1, ATF7IP2, SRSF1, TRIM52, PPP1CC, NOP58, NUCKS1, CHD4, STXBP5, DOCK7, ATG7, EIF5B, BAZ1B, NOM1, FMC1-LUC7L2, TANGO2, YWHAZ, ICMT, MDN1, EPC2, ZMYND8,
TMEM167A, PRR15-DT, LSM8, TSLIG2, RAB10, NMU, USP48, TOP1, MRM1, CFAP298-TCP10L, ZC3H15, MFAP1, MYCBP, GPAT4, HBP1, YTHDC1, SRSF2, BUB1B, RBM14-RBM4, LINC02476, RERE, HAPSTR1, HNRNPDL, PPIP5K2, U2SURP,
WDR33, G3BP1, SSB, SRSF11, KCNH2, ANKRD17, CEP350, GSE1, SAMSN1, HTATSF1, MAP1B, FOXJ3, MYLIP, AIMP1, RTF1, YTHDC2, SRSF3, UBAP2L, EIF2B1, C11orf58, HNRNPA3, ARMC8, CCAR1, GPATCH4, ZNF117,
THOC2, CENPC, CTDSPL2, CSPP1, CHMP4B, RBBP6, SZT2, SPAG9, UBE2K, KIF4A, RAD50, AP3D1, PYM1, NSUN5P1, TRABD, LINC00534, ZNF638, NUCLEOLIN, UBN2, HNRNPU, CYB561D1, ZCRB1, TMEM161B, FNBP4, PSME4,
HMMR, RSBN1L, DGLUCY, ZNF292, GTF3C4, SMC1A, SENP3, NCBP3, XKR3, CLNS1A, YBX1, BMS1P20, MYSM1, UPF3B, RDX, GCN1, PPP1R12C, MRFAP1, ZFAS1, JMJD1C, IPO7, HNRNPL, NACA, UPF3A, FAM216A,
FUBP1, PCM1, CCNL1, SRPK2, MAPK1, MRFAP1L1, ZFP62, NUP214, HSPA9, LUC7L2, CPED1, MRPS6, CAPRIN1, KDM4B, LIMS1, RPL17-C18orf32, CEP192, NBL1, PPHLN1, APLP2, ZNF367, RIMKLB, RFC4, REEP5, ZNF655,
CLSPN, DNAJC8, MIR223HG, TCERG1, ACYP1, UBN1, ANKHD1-EIF4EBP3, RBM14, AKAP9, GPATCH11, KIAA1143, PRKCB, ATAD2, PPIL2, TAF1, ABCA11P, HBE1, CD46, RPRD1A, TLK1, RSRP1, RALBP1, HEIH, VMA21, PSIP1,
FAM178B, CCT5, ST7, NAP1L1, AK6, RAB2B, FYB1, HMGN5, PRPF40A, ZFC3H1, EIF3J, SERF2, ANKRD11, NSD3, SUPT6H, RAB28, WDR75, KNTC1, FBXO34, EZH2, SUB1, VIRMA, TVP23C, TPTEP1, PTMA,
ZCCHC17, ANKHD1, IMMP2L, ZNF197, NPM1P27, PSMA7, SRRM2, NARS1, CCDC144NL-AS1, DNTTIP2, SCAND3, MIR17HG, GTPBP2, KLHDC10, HNRNPA0, EBNA1BP2, FBXO22, AGAP3, CTSC, RBM33, PSMC6, PPM1G, KPNA4, SERINC1, TMCO1,
HSF2, RALGDS, RCC1, EPC1, CHMP4BP1, TOP2B, TIAM2, NEMF, KCNJ15, GOLGA4, DEK, SNX5, GPS2, UPF2, MALAT1, PTAR1, HSPA14, SCAF8, LINC00470, SMC3, POLE3, SRRT, SON, FAR1, SAP30BP,
KLF3, PRSS21, ATG3, DYRK1A, ANKRD10, NRDC, HMGB1, SCAF11, MXD1, SRSF5, WDR70, ZCCHC7, BTBD1, ATPAF1, MED8, ARB2A, DDX27, PRELID2, TRA2A, XRCC6, ARHGAP12, PELP1, ESF1, MICOS10-NBL1, ISYNA1,
SPCS3, PPM1B, SLC31A1, TPR, ANP32E, MICOS10, H3-3B, USP25, ZNF441, TMEM259, PPP1R15A, GPBP1, GGNBP2, EDEM3, ZNF451, ZNF721, CCNB1, ZNF207, NKTR, KAT6B, HSP90AB2P, TIMM17A, ERBIN, POLR3GL, WDR43,
ZKSCAN8, RABL6, UBOX5, EEF1E1, GIGYF2, ARID4B, PRRC2C, PPP1R3F, SFPQ, MSANTD7, G3BP2, FAF1, GALNT11
